Organism: Homo sapiens
Source: GTRD 20.06 (part 1 of 2)
Method: at least one ChIP-seq meta-cluster of the factor in the promoter, -1000 to +100 bp from the transcription start site

Bound genes (5500):
MEIG1, ROGDI, TXLNA, PTCH1, SYNM, TOM1, LITATS1, MINPP1, VPS51, STXBP3, SIX5, CEP57, MRPS16, NOXA1, MED8, AL442128.2, SNORA16A, SNORD15A, CRCP, AEN, AL109614.1, PPP2R2D, USP12, ENSG00000004866, AC026471.1,
IL5, RPN1, ENSG00000238290, MON2, ENSG00000259827, RNU6-633P, ENSG00000248375, LOC100507053, SOWAHC, MRPL48, ENSG00000256950, LRCH4, LINC02175, SDHD, MARCHF4, PNRC2, MIR4530, BACC1, FTH1, DYNLT2, LINC03014, POLR2D, XPA, MORC3, HINT1,
CHMP6, ENSG00000226864, SLC16A1, TRIR, CCAR2, PIERCE1, MAML3, AL138966.2, ALG3, P4HB, ASCC1, KDM6B, ENSG00000254678, SLC12A5, EHD1, RNF130, AC023790.2, AP000547.3, ACSL4, NUP42, ENSG00000256678, USP40, HELZ, PRODHLP, RNF19B,
ID2-AS1, ACTN1, TRAV9-2, USP49, OTUD3, LRRC8B, HIPK1-AS1, SNORA73B, GMEB2, KIAA1958, TIGD6, DHX35, PDIA3, TMEM68, TAF4B, CAMKK2, STK24, ENSG00000258539, CENPO, BTF3L4, STXBP1, CALU, TMEM14B, ENSG00000204791, PDCL2,
FKBP5, AGBL5, ZNF696, LOC107985532, ENSG00000235786, ERMP1, EPM2A-DT, CHMP2A, SIVA1, ZNF252P-AS1, AL031775.1, CEP20, RLIG1, AAMDC, GTF2B, AC083880.1, WDFY3-AS2, SLC35F2, SLC7A5, TIPARP, AC012358.3, ZCWPW2, MED9, TET1, ATXN7,
PTK2, NEURL2, PCMT1, SDHAF2, DNAJB11, TMCC1, ALDH2, SRRM1, CENPX, TMEM117, ENSG00000187172, MT-ND4L, RMP64, MIR5695, MAFF, NDUFAF5, PRXL2A, ENSG00000268364, ZNF511-PRAP1, ELP2, SSC4D, MIR548AR, RPS24, DDIT4-AS1, AC134349.1,
SERPINF1, RHOBTB1, TMPO, PCGF3, SSR4P1, AC024267.6, SNHG5, PITHD1, AC110769.2, WAPL, ADAM11, AMY2B, DPP8, COX4I1, SAE1, ZNF23, AL023881.1, ZC3H4, CORO1C, ATG16L2, CHKB-DT, AOC3, ENSG00000262831, PNPLA3, LOC124906712,
SH3BGRL2, POLN, ENSG00000279753, GADD45GIP1, TLN1, STIP1, RNU6ATAC17P, NPDC1, ENSG00000182621, COL9A3, CAMK2G, SHISAL2A, CT83, CHAC1, FAAH, SENP5, GFOD2, LUC7L2, PUS10, CLN8, RBAK-RBAKDN, H2BC21, E2F8, ZNF652-AS1, DDX41,
DYNC1LI2, RPL22, EXT1, EIF2S1, ZFAND2B, RPL3, ARMC8, RSBN1, PAIP1, JUP, CPSF1, CCL20, SEC61A2, TAS1R1, KTN1, CCNB1IP1, TASOR2, PRKDC, TRIM11, TPTEP1, ENSG00000255139, ASPSCR1, TMEM121, SAAL1, SNORA63,
ALG6, SLC39A14, ENSG00000267676, TAOK2, RPL31P30, ANKRD26, ICAM4, ENSG00000263963, AL157904.1, NUCLEOLIN, MRPS34, HSD17B2, TMEM50B, NXF1, MRPL36, C21orf91, HSPB9, KLC4, EXOC7, ENSG00000259132, NFKBIE, ENSG00000277108, ST7-OT4, AC013394.1, TRAPPC3,
RAD9B, TIGD1, DYNC1I2, NR6A1, CHERP, ANKHD1, GIPC1, ESPN, RN7SKP64, TATDN1, ZFP30, ASPH, MCRIP1, IRF7, KLHL14, ARHGAP27, DANCR, MEPCE, CFAP100, LRRC24, ENSG00000242390, PHYKPL, PIGG, CDR2-DT, PCTP,
DYRK2, SETD6, IL4I1, RCE1, PSMA1, POLE4, CST3, ARVCF, ENSG00000280087, ENSG00000220804, ACYP2, PRAME, ENSG00000281501, ARK2N, SNX17, MCM4, ENSG00000254732, SP5, MIR4665, LRFN2, CDC37, RUNDC1, ENSG00000261431, NEMP2, SNX5,
GANC, ENSG00000260669, INKA2, PGAM5, ARPC2, ADRA1D, ABCA7, TENT4A, GALT, RPS6KA3, RPA1, MLXIPL, MALAT1, H3-3B, LOC100289230, MILIP, SIGIRR, HCFC2, CDC16, NACA, RSRC2, ATAT1, POLR2L, PTOV1-AS1, POMT1,
RPL9P18, CCHCR1, ENSG00000258590, DCXR, ZNF264, RETREG3, MANF, MRPL44, PLSCR4, ZSCAN31, LIMK2, AGO3, SNHG12, APOM, LOC115308161, AK3, HMOX1, NEU4, SOCS3-DT, SLC13A3, ENSG00000272969, RUSC1, TRNAU1AP, CCDC138, SIN3A,
BBX, ADGRL1, C9orf163, IMPDH2, SOCS2, CEBPB-AS1, AHCTF1, DELE1, PTBP1, PRR14L, ENSG00000177855, HDAC4-AS1, VRTN, UBXN1, MTPAP, PTP4A1, PKMYT1, ENSG00000258806, CCDC7, SH3GLB1, ENSG00000227540, IQCC, ENSG00000229931, MIR5087, RBFA,
AC233992.3, AP003419.3, RNU7-3P, SEH1L, SLC2A6, TXNDC9, ADAR, NAA50, ATP6V1H, AK4, MRPL33, HP, DYNC1LI2-DT, ING2, GCN1, ZSCAN30, METTL5, GPN3, C2CD2, ATG10, RPL13A, GRWD1, SLC25A12, PIK3CA-DT, CTDSP2,
FITM2, ENSG00000276087, OAZ1, FOS, ENSG00000244265, YES1, ITPRIP, ENSG00000258101, MMP14, RAP2B, TRPM8, HNRNPDL, USP42, SERPINB1, PTPRS, AL136131.3, NVL, RNASEH1, TMEM63B, AMOTL2, SLC16A3, KDM3B, SPON2, MAGI1, PARD6A,
ENSG00000255292, CASP3, MFSD11, RNASEH1-DT, RNU6-407P, NUBP2, SLC39A7, LOC105370103, SDF4, LRIG3-DT, ZFHX2, SIRT1, BLOC1S2, MT-TM, RNF43, SNORD18B, HMGA1, UQCC6, TMED4, ETF1, TDRD7, MCAM, TRPM7, POFUT4, TRMT6,
CDC42BPA, MIDN, RNF157, FARP1, ENSG00000230990, ZNF143, RNFT1, STX3, RBL2, ENSG00000233720, ACVR2B, ADNP-AS1, MXD3, LSM7, E2F3, UAP1, PURB, CASZ1, ENSG00000261419, RAPGEF2, ENSG00000223725, RBCK1, ATP5F1E, CEP295, CNTD1,
ERBB2, PAXBP1-AS1, LINC02263, HIF1A-AS3, GNPDA2, LIMD1, ATF5, AC010198.1, GOLGA4, NOP53, DGAT1, RHBDD1, H2BC3, UPF3A, EOGT, MED15, CHTF8, TTC28-AS1, ANKRD16, CCDC38, PTPN18, LRRC8A, DPY19L4, PXT1, C9orf85,
EVA1A, RUSC2, FASTK, LIG4, SLC22A17, ZC3H10, ENSG00000272896, ARMC6, PKM, YY1, EIF5, ORC2, TBCK, ANTKMT, PKIG, ENSG00000267157, AC008945.1, SRRM2, USP37, NEURL3, SPRED2, MTG2, BCOR, AP001062.3, KRT8,
ABCA5, AADAT, ENSG00000228709, FAM162A, ARFRP1, AK1, ABR, SNORD101, ENSG00000250282, ATXN10, ENSG00000242073, HOOK2, ZCCHC9, RGS9BP, PRDM10, LNPEP, THUMPD2, ERMARD, STRIP2, ADD3, ERAP1, ENSG00000275948, AC103952.1, TXNL4A, INSIG2,
HACE1, LINC01637, NFE2L2, ZNF821, HNRNPLL, LINC02762, TLCD1, MIR5696, STAT5B, LOC107984643, DUSP6, ENSG00000272502, ENSG00000255568, SRA1, FKBP2, RNU6-1, RPN2, BARHL1, SLBP, PDCD2L, ACTR6, FZD5, PIP4P1, SDC2, QARS1,
TAF3, ZNF84, SMPD4BP, HAP1, ETV2, SEC13, NABP2, OTULIN, NSD2, MMP15, AURKAIP1, SNORD5, NDUFC2, HCG18, NEK8, ACSS3, NMT2, RB1, LOC124900372, ENSG00000231770, CNEP1R1, EPS8L2, ENSG00000254929, C19orf38, ENSG00000273106,
UNC50, SSU72, XPO5, SLC67A1, SLC39A1, CNOT6L, PITPNA-AS1, CIAO1, TBX2, WWP2, ENSG00000267477, A2M-AS1, AL121989.1, MT-TC, ENSG00000276089, RAB5B, GAS2, GGPS1, SLC1A4, CRACR2B, NAT9, MVD, ISYNA1, AC012313.7, ANKMY2,
ENSG00000283332, MAN2B2, NEFH, SNORD12B, C19orf12, NABP1, NARF, PRSS27, PLEKHA7, RMND5B, RPS27AP8, INTS11, NRBP1, ZNF638, EIF4EBP3, ENSG00000203387, VARS1, ATP6V0C, TSC22D2, PPP4R1, ISG15, SNAPC2, TATDN3, TAF4, PDE4D,
DMAP1, C9orf43, SNORD43, ZNF384, TYSND1, SPHK2, FBXL12, CUL7, PTPRH, CREB1, LINC00559, LINC00379, MAN2C1, ZNF668, AC003102.1, ENSG00000233672, NT5DC2, AP006287.2, ENSG00000176912, SNORD118, PDRG1, OBSL1, TSPOAP1, ENSG00000226644, RBM24,
UBOX5, FASN, CPNE1, WDR1, IFRD1, PIGV, STARD3NL, E2F6, AC080013.5, ENSG00000266036, MTRFR, PDIA6, AP000235.1, ENSG00000251484, PAQR6, EPC1, ENSG00000262583, LOC124901405, ARHGAP5, FOXP4, ENSG00000228288, ENSG00000279569, THOC1, ENSG00000256591, TEPSIN,
FOXJ1, INSIG1, CRKL, FDX2, TOP1, POMK, TMEM260, AC092171.4, AL354892.1, CYGB, RAB5IF, TRBJ2-6, N4BP1, LOC124900193, GOT2, ENSG00000234233, ENSG00000262879, ALCAM, GLO1, PMS2P3, TNNC2, EPCIP-AS1, RPP40, AHI1, FAM120B,
RNU5F-1, KDM4B, MAP3K10, GPATCH8, AGPS, LINC02798, CCDC106, GPC1-AS1, CTDNEP1, SCAF4, ANO10, ZBTB1, AC133539.1, NANP, AC016831.5, NUBPL, LCAT, ADORA2A, ZNF516, RN7SL471P, SLC25A37, DIAPH1, ENSG00000272523, AC007881.3, BX323046.1,
PLS1, ENSG00000258653, EMP2, TTLL4, RING1, GDAP1, AP001437.1, NDUFB10, TRMT2A, EXT2, CCDC17, RANGAP1, ENSG00000188280, EMC7, COPS8, TDRD12, GEMIN6, NUTF2, ENSG00000227110, PABPC4, THAP7, LMBR1, PYGO2, PPIA, NPM1,
ANLN, ENSG00000235501, NFKBIZ, MTHFD1L, NUDT22, SNORA73A, ENSG00000278773, TBC1D8, CKMT2-AS1, ESYT2, RC3H2, SSBP3, LCORL, AP3D1, CZIB, CLEC16A, CDK17, ENSG00000275559, ZNF767P, MXRA8, ENSG00000258017, ZNF653, THBS1, TUBGCP3, PPIL4,
DNLZ, CACYBP, C18orf32, GGA2, NEIL2, PLEKHJ1, ZNF202, GALNS, ZMYM2, RPL18, SDHAP1, TXNDC11, WDR18, TMEM134, DDX28, TGFBR2, NARF-AS2, PTPN12, TRIM35, MCCC2, CCP110, AC005696.1, ENSG00000280571, LYPLAL1, PRKAR1A,
LINC02987, POLR1HASP, POFUT1, AL049780.2, BCKDK, TSLIG3C, TTLL13, SLC39A11, SMAD2, ECHDC2, ZPLD2P, DPH7, CDHR2, TMEM147, ROPN1L, TERC, ZNF143-AS1, STAT1, ZBTB21, AC005920.3, AC145207.2, TSSK3, PUF60, DNAJB1, CELSR1,
OSTF1, ENSG00000282988, SLC2A8, AC012676.3, LRSAM1, ENSG00000270084, ENSG00000175170, CDYL-AS1, MRPL53P1, AUP1, ENSG00000232882, RECQL4, OTUD5, RNASE4, VHL, HAUS5, CCND3P2, TDRP, UGP2, CEBPB, ZNF554, TRAF4, KCTD15, ZMYND19, SZRD1,
CBR4, ENSG00000223799, AC142472.1, RNU6-7, RAD51C, DENND6A-DT, ENSG00000260018, FAM204A, LBHD1, PKP4, KLF6, MIR153-1, AL513211.1, MICA, FMNL2, TTC6, ID3, HLA-DMA, IQGAP2, KLHDC1, CEBPG, TOB1, ANXA6, FADS2, DLGAP4-AS1,
LYPLA2, TMEM91, SHTN1, TUBB2A, EIF2AK1, TARDBP, TAS1R3, GRINA, MRPS23, NDUFA3, ENSG00000275646, ENSG00000260806, ENSG00000266079, PROX1, ING1, SOX12, CA5A, DDHD2, SATB2, ENSG00000267475, PHF11, CSPP1, FRAT2, MIR3613, RBM33-DT,
CHKB, AC091271.1, NFKB2, RPL21P58, DPCD, STK17B, MADCAM1, VMP1, ENSG00000224043, CNOT1, BCLAF1, MRPL40, ZNF786, MED13, MTRR, HMOX2, PAPOLA, PRDX6, ENSG00000273734, FKTN-AS1, SORT1, MIR4449, ENSG00000250600, ENSG00000267751, ENSG00000255198,
MYO19, MTUS1, HSPB6, UBR3, CZIB-DT, PTGES3L-AARSD1, SNHG3, RNU4-2, UGDH, ZBTB45, ALDOA, DR1, AC136624.1, WDR12, SNORD104, RAB5A, SNHG1, FBXW4P1, SUN2, MBNL3, ENSG00000257135, SLC38A2-AS1, ENSG00000279901, CYSTM1, IRF1,
RAD52, PLA2G4A, ENSG00000188002, YEATS4, THOC7, VAMP1, AF129075.1, MRPL2, FBXW2, AL359710.1, TIA1, SNRPD3, SRP68, RRP1, RASSF7, NINJ1, ENSG00000264772, AC048341.2, DDX17, ENSG00000259349, POLR3D, DGCR8, FNBP1, COPS6, RNU6-1214P,
BAZ1A-AS1, ID2, SRSF5, LNCATV, TRIM65, TRNT1, HNRNPA0, TGFBI, STX18-AS1, AC117394.2, AC084082.1, NDST2, COMTD1, MIR548AS, HERPUD1, RABGGTA, DUSP28, MIR4655, NSMCE1, SMAD3, SSB, MGAT1, RMI2, AL031673.1, RRBP1,
STK33, AC084018.1, HAPSTR1, C5, ZKSCAN3, MIMT1, STK3, ENSG00000249494, NFIB, DHX30, ACADSB, PNMT, PRCP, GNPAT, ENSG00000280554, CLDN7, FMC1-LUC7L2, ERI1, EXOSC4, AC009126.1, C2, SPG11, PTGES3L, CD2AP, Telomerase-vert,
RSF1, ERRFI1, SGO2, SGSM3, SH3BP5L, PSPC1, LINC01547, AC068675.1, ENSG00000228175, RBPJL, ZFPL1, HMGA2, ENSG00000258285, AC010997.5, PIAS1, MTA3, CROCCP2, CEPT1, LIMS1, ZNF295-AS1, RPL10A, TM7SF2, ATP6V1A, FBXO31, COMMD10,
AC137630.3, PDLIM1, ENSG00000255730, SH2D4A, LINC00863, ZNF25-DT, ATP1B3, APRT, ENSG00000280233, MSTO1, TUBB, PURA, ELK4, SNORD27, AL022313.2, PHOSPHO2, DSEL-AS1, PSMC4, EXOSC8, YY1AP1, AL160408.2, RABL2B, MIR1226, ENSG00000272752, RAB11B-AS1,
GTF2A2, DNPH1, ANKRD39, SLC6A9, DYNC2I2, UFD1-AS1, AL391834.2, KPNA2, PCBP2, LOC107984948, LINC00467, ENSG00000230091, SRSF9, ENSG00000247324, SNORC, ATP1B1, DPH6, YWHAG, SRSF7, ENSG00000260281, ENSG00000213486, GOT1-DT, DGKQ, FBXO42, GNAS,
ALDH3A2, ATF3, MRPS18A, ENSG00000261147, USP47, ENSG00000273596, AL137003.2, EIF2B4, MT-TI, MT-TQ, HSPE1, HMGB2, KYAT3, BRICD5, ENSG00000258186, OXTR, PTPN9, KANSL1L, TSPOAP1-AS1, SLC25A32, AL136172.1, ENSG00000260778, ATP6V0A1, HIPK1, ENOSF1,
EZH1, FAAP100, GFI1, MED23, UBTF, PPM1G, UQCC5, CENPU, FLYWCH1, UBE2R2, BOLA3-DT, SNORD58A, ZC3H8, RCC1, UBXN2A, PFN3, AKAP8, ALYREF, TTC21B, SERPINI1, ABHD12, GXYLT1, AC012615.1, THNSL1, AFP,
ARHGEF28, ENSG00000277112, NHERF1, NDUFS3, EIF2AK2, CUL9, ENSG00000272980, CS, S1PR2, AC134682.1, CCDC107, AC073314.1, INKA2-AS1, ENSG00000206120, DERA, ACTN4, YAP1, TMSB4X, CCDC183, DDX19A, SCLY, ZNF587B, TTI2, SMIM2-AS1, ZHX1-C8orf76,
DRAP1, EMC1-AS1, CRIPT, PLEC, PCBD2, PLK3, CPNE3, MIR4757, MMS22L, BCAN, QPRT, ENSG00000270149, SLC71A1, CALM3, FERMT3, CCDC175, FAM120C, ELL2, STEAP3, MYLIP, LRCH3, MAP7-AS1, SNORD49A, STUB1, RHOB,
MLST8, RPL5, HSPA5-DT, ENSG00000215838, TMEM123, FBXL17, PDIA4, C2CD5, IST1, LEPROTL1, KDM7A, TMEM214, ANAPC11, QNG1, SIPA1L1, PPP1R3F, GK5, NOC3L, MIR762HG, WTAP, MIR760, TMEM263-DT, HNRNPAB, SLC35E3, EPRS1,
NDUFAB1, NANS, GDF5, CRADD, RAB24, LINC01465, CBLN3, SERBP1, SNAI3-AS1, OSCAR, RNF139, SELENOI, TSPAN12, STUB1-DT, MRPL15, DNPEP, UBC, MAN1B1, MRPL12, CCNDBP1, SAT1, TRAM2-AS1, BOLA3, TRA2A, GRK6,
AC008622.2, ENSG00000259755, DSP-AS1, POLD2, LINC01708, ADGRL1-AS1, DRC3, PAAF1, LINC01126, CYP27A1, SPESP1, LRRC45, AAK1, MAT2A, SKIC2, AC020910.5, TRIP4, LRFN4, RBM23, WDR37, DCP1A, SLC37A4, ARFGAP2, MAP4K4, MOGAT1,
RNF166, GCH1, ENSG00000272438, CAB39, RNU6-881P, MAP4K5, POLR2H, CHP1, TACO1, AGPAT3, BKGD, AC006076.1, IPO5, DXO, ETV5, FNBP4, RPS23, TRDN-AS1, RNU6-762P, CTBP2, CLCN7, GSDMB, ZNF133, TMX1, GRAMD1A,
ATG5, EPN1, PSEN1, SERAC1, BNIP2, EED, RN7SL832P, ENSG00000197536, TMBIM1, TRIP13, POLR3C, JMJD1C, FRG1-DT, METTL8, ATP6V0E2-AS1, DORIP1, TM2D3, CDC42EP4, ANXA2, CENPS, RHBDF1, GRB2, NANOGP6, MAP3K11, MT1F,
DRC4, KEAP1, PLAGL1, FOXRED2, AC008764.6, NOL10, COPS8-DT, RCN1, RSPO1, JUND, AMDHD1, DPF2, SIRAL1, AC005224.2, NDRG1, ST3GAL3, AC110769.1, ALKBH4, PELATON, ZNF768, FAM174C, AC093503.1, MROH6, NEDD4L, GPC5,
BMS1, CFAP74, SH3TC1, LARP1, PSMD9, FAM13B, AC009133.2, ENSG00000272931, AC068724.1, MIR4515, EGFL7, SLX9, TPT1, POLD3, ENSG00000235910, DHPS, LRRC37A5P, TCF25, ENSG00000244560, TEAD3, ENSG00000215447, AC135178.4, PRDM15, UBIAD1, H2BC15,
HMGB1, FMNL3, NXT1, ANXA4, VCP, MED12L, FAM228B, ENSG00000256632, TES, RNPS1, GLUL, SLC46A1, HLF, VPS36, PRR7, ENSG00000200084, TKFC, FOXK1, VDAC1, BHLHE40, VAX2, XRN1, DEAF1, DIP2A, FSTL3,
KHK, TCIRG1, AC108751.4, FABP5, ACSL3, G6PD, ATRAID, RIOX2, H2AC11, CD320, TNRC6C, CDK6, ACTR3, AC007485.1, ZBTB25, PARP4, DRC10, SNRNP70, CPT2, C5orf24, HEXA-AS1, NUP214, PIN1-DT, RSAD2, ECE2,
AP000347.2, SCARNA2, ATP2C1, SLC35D1, ZNF251, AC015912.3, THTPA, FAM230J, DDX46, AC135050.5, DDB1, CIAO2B, GGNBP2, HOXC-AS1, MYPOP, TNS1, ARSB, MAN1A1, AP001178.1, NEAT1, SGTB, EEF1AKMT2, WDR33, U2SURP, TGIF1,
PHAF1, SYNJ2, ADPGK, RN7SL580P, HMG20A, ATPSCKMT, TUBB4B, MTHFD2L, HSPA1L, INO80E, CAPN15, KIF2A, SF3A2, IKBKG, SMIM10L1, MIR3124, TIMCC, MIR4326, USP34-DT, STX18, TMEM147-AS1, C11orf68, ALKBH3, RNF32-DT, GGA1,
FGFR4, DIPK2A, SHPK, SUMF2, SLC39A4, HSP90B1, ENSG00000236200, LUC7L3, SLC40A1, MTX2, VIPAS39, GMCL1, CCNL1, ENSG00000245281, CHD9, PHF12, PRUNE1, SNORD33, RANBP3, TNRC6A, AL360012.1, SDE2, MIB2, GTF3C2-AS2, PUM1,
KBTBD4, HIST1H3B, CIBAR1-DT, AC008750.5, NLRX1, NUDT16L1, LRP2, SUPT4H1, ASL, CLSTN3, HP1BP3, ENSG00000269145, TRIM52, ARHGAP4, NKRF, AC018410.2, RBM39, DDI2, AP2M1, SLC33A2, AC016773.1, ITGA6, SLC25A16, TMEM230, ENSG00000249141,
ENSG00000255311, MIR3682, EP400P1, NOL7, AC084018.2, SPNS2, DLL1, NT5E, LINC02352, RSRP1, TEX14, CKB, SPOUT1, CHRD, CREM, CLCN2, EHD4, SDC1, AKAP8L, RSPH14, MIR17HG, SF3B3, SPATA25, SEPTIN11, ZNF652,
ENSG00000258924, CRTAP, RPS15A, VMA12, LONP2, LINC01775, HEATR1, RNF217, AL139130.1, TMEM106C, ATXN7L3, NOP58, USP7, NPB, AC027682.6, AKR1C3, SAV1, ENSG00000280453, TRAF3, DHX36, KPNB1, CYBA, CYP2R1, ABITRAM, RNU6-1245P,
ZNF18, TICAM2, ZFR, DHRS12, OXLD1, SIPA1, RBMS1, MRNIP, NEU3, ENSG00000272662, RNU5A-1, NAP1L1, SLC24A1, SNORD60, FIBCD1, H2BC17, ENSG00000159216, HROB, ENSG00000234814, SNORD55, ZKSCAN2, AP003068.1, INTS10, MCM8, AL162311.3,
IL1R1, PARD6B, SMG5, ATP8A1, RPL13P5, ALKBH1, POM121, COQ9, ENSG00000269307, SUGT1P3, SMCHD1, PLPP5, ENSG00000269038, SNHG4, ENSG00000283472, GLYR1, SPATS2L, OCEL1, FAM133B, RBM14-RBM4, PHPT1, THAP5, C4orf36, EPHX3, MIR4503,
LINC00645, RAB11FIP5, LZTR1, USP3-AS1, ACOT9, CLDN16, NAT10, ARID5A, ICAM1, SCAP, AC106028.2, ENSG00000225943, MTHFSD, CAPS, BCL2L1, SH3D19, ARPP19, HYCC2, MRPL27, RPLP2, AP000769.2, COX7A2, TUBA1B, NFKBID, TMCO6,
RTN4, SEPTIN9, SMG1P3, GPS2, MT-TD, CILK1, CDC27, ATP1A1-AS1, ZNF395, ENSG00000269968, TAF15, IBA57, PPP2CA, ENSG00000265028, PCBP2-OT1, AURKB, RITA1, PIK3CA, WDR35, COIL, SNF8, CRYGC, CLN5, ZNF367, AC004895.1,
OTULIN-DT, HIST1H3C, CUTALP, AC243585.2, CHTF18, MAFG, SLC4A2, PBRM1, ZNF433-AS1, ENSG00000263368, HEATR3, EP400, AC009309.1, STX8, ARID1A, ENSG00000139323, DDX19B, CAPZA2, ABCB6, ENSG00000280744, FGFR3, GALNT8, PTAR1, SYT17, ZFP69B,
STK4, TTC3, WARS1, RPS20, ENSG00000277524, BMI1, SRPRA, ELL3, PTCH2, PCCB, TRAF7, GRB7, RN7SL774P, MKNK2, ADAM15, ART5, HSD17B4, SCO2, ANKRD12, AC010834.3, REV1, SLC25A5, PTOV1, SLC30A3, RBBP8,
PIGH, RPS14, DSP, TGFA, EZH2, RORA-AS1, METTL21A, ENSG00000283151, CENPS-CORT, ENSG00000276015, C7orf25, LENG9, TUBE1, TNRC18, SLC35G5, NCDN, ENSG00000270761, AL139099.1, DENND4B, CRTC2, TIMMDC1, ENSG00000226200, EXOC2, CLPX, PIGU,
RNF44, STYXL1, RNF19A, GSE1, SETD5, H3-3A, UCKL1, LINC01089, KCNK5, SCMH1-DT, PCNT, EHMT2, CTSB, KCNJ10, WHR1, MZT2A, MIR3659HG, ING5, SEC22C, AMDHD2, RN7SKP18, XRCC3, SERPINB9, ETV4, TSEN15,
AL513320.1, FBXL2, UGCG, CCDC137, TIMM50, NAGK, ACADVL, ALDH1A2, NDUFS8, TPI1, ABHD4, CCDC78, FRS3, AC007906.1, TANGO2, PEX3, AC010997.2, NRAS, MINK1, RSL1D1, JPT2, CHD1L, NEK4, LIPT1, TIMM22,
SCAMP1-AS1, TNIP2, UBR1, RDX, LTBP3, TMED2, ENSG00000224418, HM13, SECISBP2, PTGFRN, TTC41P, KLF7, EXOC3, KRIT1, RELN, GSAP, ZNF672, CLDND1, PACRGL, CIAO3, TSTD2, CAPN10-DT, ENSG00000244490, AK6, LINC01124,
C19orf48P, PAPSS1, BICD1, TMEM64, MDK, DNAJC28, TEX261, LACTB2-AS1, NFE2L1, PHF23, C22orf39, UBE2C, ENSG00000260774, SAFB, LGR5, CXorf38, MYCBP2, CUL1, SYS1, C1orf167, TMEM201, RPL8, MIR1538, MAP1S, TOP3B,
ARHGEF7, MIR561, SURF6, EMC8, ENSG00000279259, TMBIM4, CHAMP1, TMEM183A, TSEN2, BRD10, DUSP10, ZKSCAN2-DT, AKAP13, C14orf119, SNORA70, PALS1, DNASE1L2, ACVR2A, SOCS3, SLC29A1, EMBP1, ZNF750, PRAG1, DNASE1, HSD17B8,
PXDNL, BHMT2, SDCBP, UBQLN1-AS1, ZNF800, VAPA, PA2G4, TMEM240, SLC2A4RG, DMXL1, SLC7A4, AL133215.1, ENSG00000275017, POLR2C, LPP-AS2, RPL21, RNF103-CHMP3, AC092143.2, TMEM126A, RAB34, RPL4, PHYH, TMEM250, KRT10-AS1, KAT8,
SLC11A2, ENSG00000151327, ACTL6B, DCAF6, MRM1, TRIM71, PSMC2, EXTL3, FSCN1, FOXA2, PSME3IP1, LRRC41, CALM1, AC091133.3, AC005586.2, MLXIP, ZC3H6, SNORD54, CCNJL, PITPNB, AC084117.1, ENSG00000226944, NPIPB2, FANCE, BAG5,
NRF1, RAB11FIP3, AAAS, GTF2A1, NAB1, KIF9, ENSG00000203441, RNF220, RNU5A-8P, NPL, RDH10, SSU72-AS1, PCLAF, TDRD3, RPL23A, CCT4, MERTK, PBK, RPS12, ORAI3, UBA5, KDM5B, SLC38A2, ENSG00000258881, PADI1,
RCCD1, CNOT7, SYNJ1, ZNF516-AS1, HYAL3, ENSG00000272721, HUS1, RAD23B, TRIB2, NUP50, PPP4R2, CTU2, EIF1, SLN, PRMT2, GNE, IKZF5, GTF2A1-AS1, NAA80, JAK1, RCAN1, HNRNPUL2, ENSG00000267168, MCM7, RPL6,
LEF1, RMRP, TIGD5, ZNF593, GATAD2A, NUP133, ENSG00000255513, TBC1D5, ANKZF1, YARS2, ENSG00000269590, TMEM18, PSMD5, GLI4, CDC25C, ZFP36, IRAK2, ENSG00000271380, COA5, STRN3, ROMO1, MRPL18, SNORD12C, ENSG00000280243, PPP1R16A,
GABRE, RPL21P32, UQCRH, TCAP, MYO1C, LPCAT3, ENSG00000234534, ENSG00000254893, PLAGL2, VWA8, MBNL1, DDX5, GALE, DBR1, TXNDC12, CNBD2, TRA2B, TPCN1, ENSG00000196295, RBAK, MYC, ENSG00000214455, PLCH1, CTBP1-DT, SYCE2,
GTF3C6, TK2, RNU5E-4P, POMGNT2, LEMD2, NSUN5, TRIM67, DHRS2, NIPSNAP1, APOLD1, PHACTR4, GPRC5D-AS1, GPCPD1, AC009961.1, MT-TY, CCDC69, C1orf35, ARID2, ENSG00000279491, C6orf47, GET4, CDC42SE2, SNORA32, ENSG00000246560, B3GALT9,
FRG1BP, ENSG00000258777, ZC3H7B, GNL1, CPSF4, GTF2I, BTN3A2, CD68, WWTR1, ENSG00000278050, MSANTD2-AS1, AL662797.1, FTLP8, ENSG00000275674, ANKRD36B, MEX3B, HPN, AL133410.2, BLVRBP1, TRAPPC10, PPAN-P2RY11, UBE3A, ENSG00000220739, ENSG00000255050, YWHAH,
DOCK6, ZMIZ1-AS1, INPP1, UBXN8, HIPK3, MRPS2, ENSG00000242242, PFDN4, HEMK2, TYW3, NCBP3, H2AC4, ENSG00000203804, TPM3, LYPLAL1-DT, PACRG, GMDS, ENSG00000238045, PRMT5, PRRC2A, AL049796.1, INTS5, AC069185.1, POLA2, PMS2P4,
PSKH1, ZNF148, CDYL, POLG2, TUBB3, RFWD3, PEG3, PTK2B, TSEN34, B3GALT6, OSBPL5, ENSG00000280987, CNOT2, SMARCA2, COPS7A, UBE2F, PYCR2, RNF7, H1-10, LINC02482, GTF2E2, PYCR1, SOS2, FAM222B, ALG5,
SLX4, ADARB1, FBL, AC010547.2, FLOT1, RMI1, ZNF76, TXNRD1, TRIM39, MED6, PHKBP1, SMAP2, H3C12, TOR1B, ZNF410, MT-TA, AGRN, SAXO2, POLG, AC010504.1, ATAD2B, ALS2, JAGN1, ENSG00000257052, AC104123.1,
ZNF181, AC002480.4, CD55, CNP, AC012065.3, ENSG00000213178, ENSG00000237004, DNAJB14, MYH10, DNAJA2-DT, ITFG2-AS1, TXNDC5, TLCD3B, SNORD17, HINT2, GRSF1, SGPL1, MMACHC, LRRFIP1, PCGF5, KCTD18, RNASEH2C, FAM78A, ATXN2, SERPINB2,
PPM1H, PRPF40A, FURIN, ENSG00000237301, AC100778.3, Z94721.1, ZFAS1, GRIN2C, TOR4A, RNA5SP221, SUCLG1, PCK2, MRM2, MIR425, ENSG00000259353, NORAD, FN1, CDKN1A, TRIM28, ZHX2, PMPCB, POLL, LASP1, BZW1, EPCAM,
ENSG00000261604, PMEL, ITSN2, TMUB1, NKIRAS2, LPCAT2, PREB, ABHD14A, SKIL, EVI5, C2CD2L, ENSG00000237939, ENSG00000271099, AL353708.1, ASGR1, ANP32A, MARVELD2, TENT5C-DT, KHDRBS1, ENSG00000249673, UPF1, MIR483, AL592494.2, ENSG00000259461, FOXQ1,
KNL1, PPP1R11, TRIB3, SLC12A5-AS1, EDRF1, TOMM6, FOXA1, PPP1R37, PELP1, PEX10, ATE1, SETD1B, MAPK1, SLC5A6, ASXL1, PPP1R12A, USP3, ENSG00000231160, C17orf58, ENSG00000228791, NFIX, EXOSC7, JADE1, SUSD1, ENSG00000258384,
BAZ1B, STK38L, ARF4, EPS15, STK26, ENSG00000255533, LRMDA, MSH3, TSNARE1, FBRS, TERF2, CAMTA1, PPIB, SNORA48, TTC4, BAIAP2-DT, SLC38A1, SDC4, WBP4, TST, LOC105371062, DUSP12, NAAA, SIGMAR1, NLE1,
ERLIN2, LACTB2, LOC100287808, RNU6-203P, AKR1C1, DUS4L, LGALSL, NADK2, DDHD1-DT, BCRP8, RNF141, ENPP3, RPL39P16, STK4-DT, AL050331.2, FAM3C, LATS1, LNPK, CLIP1, CMTR1, CCNC, POP7, SH2D6, GPS1, RNF115,
ENSG00000276302, NEK3, RERG, LINC03143, CCN2, NUP93, ITGAV, CARD9, RPS19, TLK1, ENSG00000236269, MIR3188, ARF6, AC026803.2, PHF1, MIR4470, ARRDC2, YIPF2, REEP5, PROX1-AS1, LINC02506, ITFG1, THEM4, PCSK6, WASHC4,
LINC00641, JMJD6, CCT6A, CASC3, TC2N, ENSG00000272772, EGLN2, EFHB, LINC03100, SLC1A5, NEXN, H2BC26, XBP1, SERPINA1, LDHA, ENSG00000267280, FAM135A, APOB, ANKAR, HAAO, FBH1, MSH6, SEC31A, AC115618.1, NSMCE4A,
CDKN2AIP, NUDT8, CSE1L-DT, PTPN11, DDN-AS1, KMT2C, PUM2, STK16, KISS1R, ODC1, MTHFS, RAB33B-AS1, ANAPC16, ERBIN, SCP2, LRP6, AC009061.1, EIF4H, CTIF, CDCA7, B3GNT2, SNORD34, DNAJA3, KDM7A-DT, DSCC1,
ENSG00000259826, GTPBP3, MCM3AP, BCAM, CIT, RB1CC1, XPR1, STAU1, FKBP3, REXO5, LARGE1, ENSG00000226445, CALHM5, CHD4, SQLE, LOC124900469, LRRC8D, ZFP36L2, KSR1, SNORA18, TRIM7, ENSG00000273084, MTNR1A, ITGAE, AC008403.3,
RAP1A, C3orf80, TWNK, SNORA40, CIAPIN1, AL513534.2, B3GAT3, SLC30A9, VEZF1, MOB1A, MAST1, KANSL1, ESF1, HIGD1A, ERGIC3, SNORD70B, GEN1, PRKG1-AS1, PDE8A, IRAG1-AS1, RAPGEF6, TMEM101, SLC39A10, ZSCAN9, JMJD4,
RSAD1, SDHAP4, CYTH2, VPS9D1, CDNF, TIMP3, MIR4307, ZFAND6, ZNF280D, EIF4G1, TMEM70, SNORD28, COQ5, NEK10, ARL4D, IGFBP1, DTD2, CMPK1, SNAPC5, HSPA1B, AP3B1, GZMM, SNORD58B, PDP2, HES4,
TFAP2A, ERCC6, STARD10, CHD2, ENSG00000167807, DONSON, RNA5SP95, ALG11, CHRNB1, ZNF391, TMEM18-DT, ENSG00000237877, LAPTM4A, AC073508.3, DOCK8, SLC3A2, CLOCK, CPEB3, KGD4, CFL1, MCEE, RHBDD3, FGF11, CDT1, AHDC1,
ASF1B, LCLAT1, ENSG00000280537, UQCRC1, CSNK1D, TCAF1, LZTS2, ERO1B, NR2C2, ENSG00000249740, AC099811.5, ZC3H18, SNTB1, DTWD2, RNA5SP34, MRPL58, TBC1D32, LINC02980, TLE3, DENR, AC018553.2, RASD1, CDR2, KHNYN, NDUFB9,
MKNK1, MTCO3P12, TEX22, ALKBH7, AC002470.1, TRAF3IP2-AS1, ZNF337-AS1, NKD1, ENTPD6, ABHD14A-ACY1, LOC124907725, PCBP1-AS1, VPS50, NR3C1, ENSG00000260326, ZNF703, CDC37L1, PGBD1, RPL9, DRC8, DPYSL2, RPS3, GREB1, TUT7, RAB35-AS1,
RWDD2B, SNORA8, CLUH, WDR83OS, BOLL, LRPPRC, INTS13, GTF2H3, ATIC, BTBD1, ENSG00000124593, ARHGAP31-AS1, POLE3, LOC100130612, DPM2, UBA1, TUBGCP2, SUGP2, PSMA6, TMC7, MKI67, AL008635.1, AMPD3, ADAMTS3, GNPTG,
MT-ATP8, TMEM200B, ENSG00000227945, DLST, ZNF775, MIR6737, GSK3B, ENSG00000203321, TDP2, CALM2, CUL4A, SLC35E1, VDAC3, RPLP1, SERP1, FUZ, OXSR1, IGF2BP1, PCM1, SYNCRIP, CAPN10, ENSG00000258655, DNAAF5, FRS2, ATP6V1D,
FAM229A, MZF1, SMOC1, DCAF17, SLC41A3, ENSG00000242094, ENSG00000259545, MIR4734, JSRP1, RANBP3-DT, SNORA21, SLC39A6, ENSG00000228201, GLS, UBE2V2, AP003119.3, AL031848.1, RBMXL1, ADIPOR1, PTGR2, BTBD2, AC104129.1, STK35, ANKRD37, RNF167,
TMEM79, TM9SF2, RPL13AP12, ENSG00000268230, ENSG00000260430, ADGRF3, RNF24, SNHG29, PPAN, TGFBRAP1, NME2, UBE2D2, IFFO2, ZNF280B, ENSG00000226803, PGP, LAMB1, NUP188, DDX21, MSH4, MIR4754, SENP6, SPATA20, ZNF721, METTL1,
ALKBH5, DNMT3B, ARL8B, MPHOSPH8, MAP4K3, THBS2, DESI2, PLA2G12A, LOC100505942, PDCD10, MYADM, AL135905.1, GCAT, ENSG00000279696, RPSAP52, GPANK1, AKAP19, PANK2, AKR1A1, CEP112, LTB4R2, ATN1, NFKBIA, KLF3, TMEM248,
ZNF169, MAPK1IP1L, TMCC1-DT, EIF2B1, PDK1, ZNF740, ARFGEF2, KDELR2, RAVER1, CLASRP, ENSG00000274760, TMEM165, NPHP4, PLCXD1, AC008738.1, RARS2, NEK7, DST, EIF5A, LRRC61, FAM53A, HYOU1, CAPZB, AC010761.5, ARFGAP3,
GSR, KPNB1-DT, MBOAT7, ENSG00000243479, LINC02983, MRPL50, SNORD37, STK32C, INHA, EPC1-AS1, VPS54, AKIRIN2, METTL23, MIR9-1HG, AC006504.7, MPHOSPH9, HSF4, SERPINA3, ZNF326, MKRN1, AEBP2, SUMO2, PPP4R3A, SNORA20, TRMT44,
KAT2B, ASAH1, ENSG00000229299, NOTUM, CITED2, MCL1, GNAI2, AC012181.2, SS18L2, ENSG00000263096, ENSG00000279840, MTERF4, SNORA26, GLUD1, HNRNPUL2-BSCL2, AL645941.1, RAB2A, STATH, NDUFA11, SERPINE2, AC110285.5, ENSG00000245904, HBS1L, ZNF529, SPIRE2,
RGS9, MIR4519, MTND5P11, MIF, ZNF706, MIR301B, DBNDD1, ENSG00000272679, ENSG00000279446, BEAN1, NQO1-DT, CC2D1B, CENPV, TTC9C, PWP1, MAPK9, DDX19A-DT, PTPRCAP, TWSG1-DT, PRIMPOL, CTPS2, KCNG3, ZC3H15, ENKUR, PHF20L1

Factor: SRSF4 (serine and arginine rich splicing factor 4)
